# NFKB1 (nuclear factor kappa B subunit 1) (part 1 of 3)

Organism: Homo sapiens
Source: TFLink, small-scale evidence

Targets (419):
- A2M: inferred by curator [TRED, TRRUST]; PMID 17202159, 29087512, 11466367
- ABCA1: inferred by curator [TRRUST]; PMID 29087512, 17135302
- ABCB1: chromatin immunoprecipitation assay, inferred by curator [GTRD, TFactS_via_DoRothea, TRED, TRRUST]; PMID 19763573, 22761861, 18234965, 27924024, 17202159, 29087512 and 1 more
- ABCG1: chromatin immunoprecipitation assay, inferred by curator [GTRD, TRED]; PMID 27924024, 17202159
- ABCG2: chromatin immunoprecipitation assay, inferred by curator [GTRD, TRRUST]; PMID 10342828, 29087512, 27924024
- ACP5: inferred by curator [TRED]; PMID 17202159
- ADORA1: chromatin immunoprecipitation assay, inferred by curator [GTRD, TRED, TRRUST]; PMID 17202159, 29087512, 27924024, 9547356
- ADORA2A: chromatin immunoprecipitation assay, inferred by curator [GTRD, ReMap, TRRUST]; PMID 29087512, 29126285, 27924024, 17082635
- ADORA3: chromatin immunoprecipitation assay, inferred by curator [GTRD, TRRUST]; PMID 29087512, 27924024, 17216675
- ADRA2B: chromatin immunoprecipitation assay, inferred by curator [GTRD, ReMap, TRED]; PMID 29126285, 27924024, 17202159
- AGER: chromatin immunoprecipitation assay, inferred by curator [GTRD, KEGG_via_DoRothEA, TRRUST]; PMID 27899662, 18622638, 19616578, 27924024, 29087512
- AGFG1: chromatin immunoprecipitation assay, inferred by curator [GTRD, ReMap, TRED]; PMID 29126285, 27924024, 17202159
- AGT: electrophoretic mobility shift assay, inferred by curator [HTRI, TRRUST]; PMID 22900683, 8613256, 29087512, 10628750
- AKR1B1: chromatin immunoprecipitation assay, inferred by curator [GTRD, ReMap, TRED]; PMID 29126285, 27924024, 17202159
- AKR1C1: inferred by curator [TRED]; PMID 17202159
- AKT1: chromatin immunoprecipitation assay, inferred by curator [GTRD, ReMap, TRED, TRRUST]; PMID 29126285, 18031796, 27924024, 17202159, 29087512
- AKT2: chromatin immunoprecipitation assay, inferred by curator [GTRD, ReMap, TRRUST]; PMID 29126285, 29087512, 20514445, 27924024
- ALOX5: inferred by curator [TRRUST]; PMID 15517885, 29087512
- ALOX5AP: DNase I footprinting, chromatin immunoprecipitation assay, electrophoretic mobility shift assay, inferred by curator [GTRD, HTRI, TRRUST]; PMID 15625306, 27924024, 20194722, 29087512, 22900683
- AMH: inferred by curator [KEGG_via_DoRothEA, TRRUST]; PMID 15383177, 18710704, 29087512, 27899662
- APOC3: chromatin immunoprecipitation assay, inferred by curator [GTRD, TRED]; PMID 27924024, 17202159
- APOE: chromatin immunoprecipitation assay, inferred by curator [ReMap, TRED]; PMID 29126285, 17202159
- AR: inferred by curator [TRED, TRRUST]; PMID 18386814, 15517885, 17202159, 29087512, 16619263
- AREG: chromatin immunoprecipitation assay, inferred by curator [GTRD, TRED]; PMID 27924024, 17202159
- ATF3: chromatin immunoprecipitation assay, inferred by curator [GTRD, ReMap, TRED, TRRUST]; PMID 29126285, 27924024, 17202159, 29087512, 24100018
- ATP12A: chromatin immunoprecipitation assay, inferred by curator [ReMap, TRED]; PMID 29126285, 17202159
- B2M: chromatin immunoprecipitation assay, inferred by curator [GTRD, TFactS_via_DoRothea, TRED, TRRUST]; PMID 12480693, 22761861, 27924024, 17202159, 29087512
- BACE1: chromatin immunoprecipitation assay, inferred by curator [GTRD, TRRUST]; PMID 27924024, 29087512, 17385716
- BAMBI: chromatin immunoprecipitation assay, inferred by curator [IntAct_via_DoRothEA, ReMap]; PMID 24234451, 29126285, 24448807
- BAX: chromatin immunoprecipitation assay, inferred by curator [GTRD, ReMap, TRRUST]; PMID 29126285, 18158998, 27924024, 29087512, 20056115
- BCL10: chromatin immunoprecipitation assay, inferred by curator [GTRD, TRED]; PMID 27924024, 17202159
- BCL2: chromatin immunoprecipitation assay, inferred by curator [GTRD, KEGG_via_DoRothEA, ReMap, TFactS_via_DoRothea, TRED, TRRUST]; PMID 29126285, 14739605, 18031796, 27899662, 18761399, 15120608 and 18 more
- BCL2A1: chromatin immunoprecipitation assay, electrophoretic mobility shift assay, inferred by curator [GTRD, HTRI, KEGG_via_DoRothEA, TRRUST]; PMID 11880364, 10733571, 19343319, 27899662, 17000776, 12665576 and 4 more
- BCL2L1: chromatin immunoprecipitation assay, inferred by curator [GTRD, KEGG_via_DoRothEA, ReMap, TRED, TRRUST]; PMID 10925251, 29126285, 14739605, 27899662, 15986355, 12176906 and 15 more
- BCL2L11: chromatin immunoprecipitation assay, inferred by curator [GTRD, TRRUST]; PMID 18223231, 29087512, 27924024
- BCL3: chromatin immunoprecipitation assay, inferred by curator [GTRD, ReMap, TRRUST]; PMID 11387332, 29087512, 29126285, 27924024
- BDKRB1: chromatin immunoprecipitation assay, inferred by curator [GTRD, TRRUST]; PMID 27924024, 29087512, 15705059
- BGN: inferred by curator [TRRUST]; PMID 15536164, 29087512
- BHMT: inferred by curator [TRRUST]; PMID 29087512, 16953798
- BIRC2: chromatin immunoprecipitation assay, inferred by curator [GTRD, KEGG_via_DoRothEA, ReMap, TRED, TRRUST]; PMID 12010810, 29126285, 15050749, 27899662, 18566231, 12687011 and 7 more
- BIRC3: chromatin immunoprecipitation assay, inferred by curator [GTRD, KEGG_via_DoRothEA, ReMap, TRED, TRRUST]; PMID 12010810, 11297551, 11880364, 10733571, 29126285, 15723831 and 11 more
- BIRC5: chromatin immunoprecipitation assay, inferred by curator [GTRD, KEGG_via_DoRothEA, ReMap, TRRUST]; PMID 17553314, 29126285, 14739605, 20126979, 27899662, 27924024 and 1 more
- BMP2: chromatin immunoprecipitation assay, inferred by curator [GTRD, TRRUST]; PMID 16835229, 29087512, 27924024
- BRCA1: chromatin immunoprecipitation assay, inferred by curator [FANTOM4_via_DoRothEA, GTRD, ReMap, TRED]; PMID 29126285, 20211142, 27924024, 10961992, 17202159
- BRCA2: chromatin immunoprecipitation assay, electrophoretic mobility shift assay, inferred by curator [GTRD, HTRI, ReMap, TRED, TRRUST]; PMID 29126285, 10961992, 27924024, 17202159, 29087512, 22900683
- BST1: inferred by curator [TRED, TRRUST]; PMID 17202159, 29087512, 9030974
- BTG2 (BTG anti-proliferation factor 2): chromatin immunoprecipitation assay, inferred by curator [GTRD, ReMap, TRRUST]; PMID 29087512, 29126285, 27924024, 17363596
- CARD8: chromatin immunoprecipitation assay, inferred by curator [GTRD, ReMap, TRRUST]; PMID 29087512, 17878386, 29126285, 27924024
- CARM1: chromatin immunoprecipitation assay, inferred by curator [ReMap, TRRUST]; PMID 29087512, 20462455, 29126285
- CASP3: chromatin immunoprecipitation assay, inferred by curator [ReMap, TRRUST]; PMID 29087512, 29126285, 20056115
- CASP9: chromatin immunoprecipitation assay, inferred by curator [GTRD, ReMap, TRRUST]; PMID 27924024, 29087512, 29126285, 20056115
- CCK: chromatin immunoprecipitation assay, inferred by curator [GTRD, TRRUST]; PMID 27924024, 29087512, 11022044
- CCL11: chromatin immunoprecipitation assay, electrophoretic mobility shift assay, inferred by curator [GTRD, HTRI, TRED, TRRUST]; PMID 14660485, 11076795, 16604092, 27924024, 17202159, 10586089 and 2 more
- CCL13 (C-C motif chemokine ligand 13): inferred by curator [TRRUST]; PMID 10049733, 29087512
- CCL19: inferred by curator [TRRUST]; PMID 20953353, 29087512, 17182562
- CCL2: chromatin immunoprecipitation assay, electrophoretic mobility shift assay, inferred by curator [HTRI, KEGG_via_DoRothEA, ORegAnno, PAZAR, ReMap, TRED, TRRUST]; PMID 15950427, 11949945, 29126285, 8617886, 27899662, 10530453 and 18 more
- CCL20: chromatin immunoprecipitation assay, inferred by curator [GTRD, TRRUST]; PMID 19939449, 29087512, 22240809, 27924024
- CCL22: chromatin immunoprecipitation assay, inferred by curator [GTRD, ReMap, TRRUST]; PMID 29087512, 17018379, 29126285, 27924024
- CCL3: chromatin immunoprecipitation assay, inferred by curator [GTRD, TRED, TRRUST]; PMID 11342414, 27924024, 17202159, 17707233, 29087512, 16982926
- CCL4: inferred by curator [KEGG_via_DoRothEA, TRED, TRRUST]; PMID 17202159, 11342414, 29087512, 27899662
- CCL5: chromatin immunoprecipitation assay, inferred by curator [GTRD, KEGG_via_DoRothEA, TFactS_via_DoRothea, TRED, TRRUST]; PMID 11259372, 9120310, 11413310, 27899662, 12122011, 11389171 and 7 more
- CCNB1: inferred by curator [TRRUST]; PMID 29087512, 19610058, 11861406
- CCND1: chromatin immunoprecipitation assay, inferred by curator [GTRD, KEGG_via_DoRothEA, TFactS_via_DoRothea, TRED, TRRUST]; PMID 17407600, 27899662, 12894581, 27924024, 15756023, 17202159 and 17 more
- CCND2 (cyclin D2): chromatin immunoprecipitation assay, inferred by curator [ReMap, TRED, TRRUST]; PMID 17202159, 29087512, 21790895, 29126285
- CCR2: inferred by curator [TRRUST]; PMID 19156404, 29087512
- CCR3: chromatin immunoprecipitation assay, inferred by curator [GTRD, TRRUST]; PMID 16604092, 29087512, 27924024
- CCR5: chromatin immunoprecipitation assay, inferred by curator [GTRD, TRRUST]; PMID 12745546, 19469019, 9840284, 27924024, 29087512
- CCR7: chromatin immunoprecipitation assay, inferred by curator [GTRD, ReMap, TRED, TRRUST]; PMID 29126285, 11830455, 27924024, 22158872, 17202159, 29087512 and 1 more
- CD22: chromatin immunoprecipitation assay, inferred by curator [GTRD, TRED]; PMID 27924024, 17202159
- CD28: chromatin immunoprecipitation assay, inferred by curator [ReMap, TRRUST]; PMID 29087512, 29126285, 16365455
- CD38: inferred by curator [TRRUST]; PMID 17322278, 18441094, 29087512, 18341691
- CD3G: chromatin immunoprecipitation assay, inferred by curator [GTRD, TRRUST]; PMID 16219537, 29087512, 27924024
- CD40: chromatin immunoprecipitation assay, inferred by curator [GTRD, ReMap, TRED, TRRUST]; PMID 29126285, 9733827, 17031478, 29087512, 27924024, 17202159 and 3 more
- CD40LG (CD40 ligand): chromatin immunoprecipitation assay, electrophoretic mobility shift assay, inferred by curator [GTRD, HTRI, TRED, TRRUST]; PMID 11160303, 27924024, 29087512, 11751888, 17202159, 11529914 and 2 more
- CD58: chromatin immunoprecipitation assay, inferred by curator [GTRD, ReMap, TRRUST]; PMID 29087512, 29126285, 27924024, 9733827
- CD69: chromatin immunoprecipitation assay, inferred by curator [GTRD, ReMap, TRED, TRRUST]; PMID 29126285, 27924024, 17202159, 29087512, 10480634
- CD74: chromatin immunoprecipitation assay, electrophoretic mobility shift assay, inferred by curator [GTRD, HTRI, ReMap, TRRUST]; PMID 29126285, 8164652, 27924024, 29087512, 22900683
- CD79A: chromatin immunoprecipitation assay, inferred by curator [GTRD, ReMap, TRED]; PMID 29126285, 27924024, 17202159
- CD80: chromatin immunoprecipitation assay, inferred by curator [ReMap, TRED, TRRUST]; PMID 29126285, 11359799, 17202159, 29087512, 12860928
- CD83: chromatin immunoprecipitation assay, inferred by curator [GTRD, TFactS_via_DoRothea, TRED, TRRUST]; PMID 22761861, 27924024, 12182451, 17202159, 29087512, 19164127
- CD86: chromatin immunoprecipitation assay, inferred by curator [GTRD, ReMap, TRED, TRRUST]; PMID 10586028, 29126285, 18929846, 15895390, 27924024, 15949284 and 3 more
- CDH1: chromatin immunoprecipitation assay, inferred by curator [GTRD, TRRUST]; PMID 29087512, 20683022, 27924024
- CDH13: chromatin immunoprecipitation assay, inferred by curator [GTRD, TRED]; PMID 27924024, 17202159
- CDK4: chromatin immunoprecipitation assay, inferred by curator [GTRD, ReMap, TRRUST]; PMID 29087512, 29126285, 27924024, 18425349
- CDKN1A: chromatin immunoprecipitation assay, inferred by curator [GTRD, ReMap, TRRUST]; PMID 18954936, 29087512, 29126285, 27924024
- CEACAM1: inferred by curator [TRRUST]; PMID 29087512, 11306560
- CFI: inferred by curator [TRRUST]; PMID 10630630, 29087512
- CFLAR: chromatin immunoprecipitation assay, inferred by curator [GTRD, KEGG_via_DoRothEA, ReMap, TRRUST]; PMID 15750764, 29126285, 15723831, 19343319, 18222423, 27899662 and 3 more
- CFTR: chromatin immunoprecipitation assay, inferred by curator [GTRD, TRED, TRRUST]; PMID 17202159, 11114294, 29087512, 27924024
- CNTN1 (contactin 1): inferred by curator [TRED]; PMID 17202159
- COL1A1: chromatin immunoprecipitation assay, inferred by curator [GTRD, TFactS_via_DoRothea, TRED, TRRUST]; PMID 11277268, 22761861, 27924024, 17202159, 29087512
- COL1A2: chromatin immunoprecipitation assay, electrophoretic mobility shift assay, inferred by curator [GTRD, HTRI, TRRUST]; PMID 22900683, 29087512, 27924024, 10201951
- COL2A1: chromatin immunoprecipitation assay, inferred by curator [GTRD, TRRUST]; PMID 27924024, 29087512, 19022820
- COL7A1: chromatin immunoprecipitation assay, inferred by curator [GTRD, TRRUST]; PMID 27924024, 29087512, 10086338
- COPS2: chromatin immunoprecipitation assay, inferred by curator [GTRD, ReMap, TRED]; PMID 29126285, 27924024, 17202159
- CR2: chromatin immunoprecipitation assay, electrophoretic mobility shift assay, inferred by curator [GTRD, HTRI, TRRUST]; PMID 29087512, 22900683, 12444129, 27924024
- CREB3: chromatin immunoprecipitation assay, inferred by curator [GTRD, ReMap, TRRUST]; PMID 17296613, 29087512, 29126285, 27924024
- CRHR1: chromatin immunoprecipitation assay, inferred by curator [GTRD, TRRUST]; PMID 29087512, 27924024, 20233629
- CRMP1: chromatin immunoprecipitation assay, electrophoretic mobility shift assay, inferred by curator [GTRD, HTRI, IntAct_via_DoRothEA, TRRUST]; PMID 24234451, 18782567, 27924024, 29087512, 22900683
- CRP: chromatin immunoprecipitation assay, inferred by curator [GTRD, HTRI, TRRUST]; PMID 18684932, 12667216, 29087512, 27924024, 17704137, 17513780 and 1 more
- CSF1: chromatin immunoprecipitation assay, inferred by curator [GTRD, ReMap, TRED, TRRUST]; PMID 11949945, 29126285, 18566389, 27924024, 17202159, 29087512
- CSF2: chromatin immunoprecipitation assay, inferred by curator [GTRD, ORegAnno, PAZAR, ReMap, TRRD_via_DoRothEA, TRRUST]; PMID 29126285, 11752324, 26578589, 18971253, 27924024, 18285351 and 1 more
- CSF3: chromatin immunoprecipitation assay, inferred by curator [GTRD, ReMap, TRED]; PMID 29126285, 27924024, 17202159
- CSN2: inferred by curator [TRED]; PMID 17202159
- CSNK2A1: chromatin immunoprecipitation assay, inferred by curator [GTRD, ReMap, TRED, TRRD_via_DoRothEA, TRRUST]; PMID 19027835, 29126285, 11752324, 27924024, 17202159, 29087512
- CSNK2A2: chromatin immunoprecipitation assay, inferred by curator [GTRD, ReMap, TRED]; PMID 29126285, 27924024, 17202159
- CSRP1: chromatin immunoprecipitation assay, inferred by curator [GTRD, TRED]; PMID 27924024, 17202159
- CTCF (CCCTC-binding factor): chromatin immunoprecipitation assay, inferred by curator [GTRD, ReMap, TRRUST]; PMID 21912613, 29087512, 29126285, 27924024
- CTSB: chromatin immunoprecipitation assay, inferred by curator [GTRD, TRED, TRRUST]; PMID 18598236, 15102937, 27924024, 17202159, 29087512
- CXCL1: chromatin immunoprecipitation assay, inferred by curator [GTRD, KEGG_via_DoRothEA, TRED, TRRD_via_DoRothEA, TRRUST]; PMID 11752324, 15958549, 7479086, 27899662, 10530453, 27924024 and 4 more
- CXCL10: chromatin immunoprecipitation assay, inferred by curator [GTRD, ReMap, TRED, TRRUST]; PMID 29126285, 16982926, 16818736, 19479051, 20164184, 27924024 and 4 more
- CXCL11: chromatin immunoprecipitation assay, inferred by curator [GTRD, TRED]; PMID 27924024, 17202159
- CXCL12 (C-X-C motif chemokine ligand 12): chromatin immunoprecipitation assay, inferred by curator [GTRD, TRRUST]; PMID 29087512, 17530707, 27924024
- CXCL2: chromatin immunoprecipitation assay, inferred by curator [GTRD, KEGG_via_DoRothEA, TRED, TRRUST]; PMID 27899662, 17363596, 27924024, 17202159, 29087512
- CXCL3: chromatin immunoprecipitation assay, inferred by curator [GTRD, ReMap, TRED]; PMID 29126285, 27924024, 17202159
- CXCL5: electrophoretic mobility shift assay, inferred by curator [HTRI, TRED, TRRUST]; PMID 17202159, 11559712, 29087512, 22900683
- CXCL8: chromatin immunoprecipitation assay, electrophoretic mobility shift assay, inferred by curator [GTRD, HTRI, KEGG_via_DoRothEA, TRED, TRRUST]; PMID 17045242, 15950427, 10477716, 27899662, 15958549, 16701870 and 44 more
- CXCR2: chromatin immunoprecipitation assay, inferred by curator [GTRD, TRRUST]; PMID 19156404, 18555777, 29087512, 27924024
- CXCR4: chromatin immunoprecipitation assay, inferred by curator [GTRD, ReMap, TRRUST]; PMID 20157762, 29126285, 12690099, 20068066, 27924024, 29087512
- CYLD: chromatin immunoprecipitation assay, inferred by curator [GTRD, ReMap, TRED]; PMID 29126285, 27924024, 17202159
- CYP11A1: chromatin immunoprecipitation assay, inferred by curator [GTRD, TRED]; PMID 27924024, 17202159
- CYP19A1: chromatin immunoprecipitation assay, inferred by curator [GTRD, ReMap, TRED, TRRUST]; PMID 29126285, 15459115, 27924024, 17202159, 29087512
- CYP1A1: inferred by curator [TRRUST]; PMID 29087512, 19928584
- CYP27B1: chromatin immunoprecipitation assay, inferred by curator [GTRD, TRED, TRRUST]; PMID 17202159, 27924024, 29087512, 19928584
- CYP2E1: chromatin immunoprecipitation assay, inferred by curator [GTRD, TRRUST]; PMID 27924024, 29087512, 19928584
- CYP3A7: inferred by curator [TRRUST]; PMID 29087512, 19928584
- DEFB104A;DEFB104B: inferred by curator [TRED]; PMID 17202159
- DEFB4A;DEFB4B: electrophoretic mobility shift assay, inferred by curator [HTRI, TRRUST]; PMID 11207625, 29087512, 22900683, 12682256
- DNAJA3: chromatin immunoprecipitation assay, inferred by curator [GTRD, TRED]; PMID 27924024, 17202159
- DNASE1L2 (deoxyribonuclease 1 like 2): chromatin immunoprecipitation assay, inferred by curator [GTRD, TRED]; PMID 27924024, 17202159
- DPYD: inferred by curator [TRED]; PMID 17202159
- DRD2 (dopamine receptor D2): chromatin immunoprecipitation assay, inferred by curator [GTRD, TRRUST]; PMID 17317773, 29087512, 18354387, 27924024
- E2F1: chromatin immunoprecipitation assay, inferred by curator [ReMap, TRRUST]; PMID 16725311, 29087512, 29126285
- EBI3: chromatin immunoprecipitation assay, inferred by curator [GTRD, ReMap, TRED, TRRUST]; PMID 29126285, 9733827, 27924024, 17202159, 29087512
- EDN1: chromatin immunoprecipitation assay, inferred by curator [GTRD, KEGG_via_DoRothEA, TRED, TRRUST]; PMID 27899662, 29087512, 27924024, 17202159, 21334436
- EGFR: chromatin immunoprecipitation assay, electrophoretic mobility shift assay, inferred by curator [GTRD, HTRI, TRRUST]; PMID 17881446, 14678988, 27924024, 29087512, 22900683
- EGR1: chromatin immunoprecipitation assay, inferred by curator [GTRD, ReMap, TRRUST]; PMID 29126285, 21983014, 10671503, 27924024, 29087512
